# miR-383-5p.1 (seed GAUCAGA)

Organism: Homo sapiens
Source: TargetScanHuman 8.0
Method: default predictions from seed matches in 3' UTRs; a lower score predicts stronger repression

Members: hsa-miR-383-5p.1 AGAUCAGAAGGUGAUUGUGGCU

Cumulative weighted context++ score -0.4 or lower (32):
ADSS2 ALG11 BRCC3 CLEC3A CNIH1 CNOT4 DGAT2L6 ELMOD2 FXYD4 HHLA2 IMPG1 KLHDC10 MAL2 MLANA NCKAP1 NXPH1 OTX2 PERP PPIL6 PRDX3 RBBP9 RBMS1 RMND5A ROBO3 RP11-770J1.4
RPL36A-HNRNPH2 SLC35A3 STRN3 TBCK TUBA1A VPS35 VPS52

Score from -0.4 to -0.2 (82):
PFKM KIRREL3 TRIM27 RBM7 GSTK1 GDNF DHX36 GAB1 TRIM44 VEGFA DDI2 DNAH10OS SHMT2 SNX24 ANXA5 RORB TMEM182 EPAS1 ANKRD11 GRWD1 FYTTD1 PPFIA2 MGA PANK1 RBM3
PATZ1 HOOK1 IPO7 TBC1D22B SOCS2 ARID2 PRKAG1 PCLAF HIPK2 SLC22A5 MSL2 PPP1R10 SSBP3 ITGB3BP CORO1C AGFG1 EIF4B CASP2 GMNC ERBB4 IRF1 FOS STRBP SYT2 LDHA
TAOK3 FGF7 COA5 SMC2 SORCS1 RASL10B MOSPD1 WDR7 EPM2A ZFHX3 SEPSECS CIRBP RAB8A ACO1 ERMP1 GLDN TENT4B NNAT PAN3 AGO1 BLOC1S6 TMED9 SEC63 PRR3 NPAT
BCL2 CNTD1 HTR2C RAPGEF2 KPNB1 MMP24 CDV3

Score weaker than -0.2, or not scored (128):
ABHD15, AC129492.6, ACVR1B, AHSA2P, ALG6, ANGEL1, ANKRD13C, AP2B1, AP5M1, APP, ARHGEF12, ARMH3, ATP2B3, BRD4, C1orf52, CALCRL, CCND2, CDH19, CDK19, CELF3, CHD2, CSRNP2, CTC-432M15.3, DELE1, DNAJB1,
DNAL1, DSEL, DTX4, DUSP1, DYNC1LI2, EBPL, ELAVL2, EPN2, FAM204A, FAT3, FECH, FIGN, FRAT1, FRYL, FXYD5, GADD45G, GLIS3, GPBP1, GPR20, GRAP2, GSTCD, HDAC9, HIF3A, HNRNPA1, HNRNPDL,
HS6ST3, IRS4, KCNB1, KCNH6, KCTD16, KIF5C, KLHL42, KMO, KPNA1, LIN28A, LLPH, MAN2A1, MAP7, MCTP2, MED17, MPRIP, NCOA2, NEUROD1, NFAT5, NOL4L, NUP153, NUP42, ODF2L, PAWR, PAX6,
PCDH17, PCNX1, PHF21A, PIAS1, PLD5, PPP1R9A, PRORP, PTGR3, PTPRE, QKI, QTMAN, RAPGEF6, RBFOX2, RSF1, RUNDC1, RUNX1, SAMD4B, SIKE1, SLA, SLC1A2, SLC4A4, SLITRK4, SMC1A, SNX11, SOX11,
SP7, SPATS2, SPPL2A, SPRED3, ST8SIA4, STAU2, STK17A, SUSD1, SVIP, SYTL3, TAF1, TBC1D15, TMEM26, TMEM260, TNPO1, TRPS1, TWNK, TYW5, UBE2R2, UBE2T, UBXN7, UGGT1, UQCC1, WIPF2, XXYLT1,
ZBTB10, ZBTB8B, ZNF507
